vascular endothelial growth factor receptor binding
Drosophila melanogaster, Gene Ontology annotations

Binding to a vascular endothelial growth factor receptor.

Identifier: GO:0005172
Synonyms: VEGF receptor binding; VEGFR binding
Parent terms: is a cytokine receptor binding; is a growth factor receptor binding
Aspect: molecular function
Evidence codes: IPI physical interaction; ISS sequence or structural similarity

Genes annotated directly (4):
- Pvf1 (PDGF- and VEGF-related factor 1): enables, IPI with Pvr PMID:11595182; ISS PMID:11955438
- Pvf2 (PDGF- and VEGF-related factor 2): enables, ISS PMID:11955438
- Pvf3 (PDGF- and VEGF-related factor 3): enables, ISS PMID:11955438
- PVRAP (PVR adaptor protein): enables, IPI with Pvr PMID:23878397
